# ATP6V0E2-AS1

Organism: Homo sapiens
Source: miEAA, NPInter precursor

microRNAs (3):
hsa-mir-320a, hsa-mir-99a, hsa-mir-99b
